Organism: Homo sapiens
Source: CellMarker 2.0
Tissue: Bronchoalveolar lavage
Condition: normal

Marker genes (1):
- CLEC4C (C-type lectin domain family 4 member C): experiment (PMID 33429418)

Cell type: Plasmacytoid dendritic cell(pDC), Bronchoalveolar lavage
Cell Ontology: CL:0000784
Papers: Circuits between infected macrophages and T cells in SARS-CoV-2 pneumonia. Nature 2021 (PMID 33429418)
